FOSB (FosB proto-oncogene, AP-1 transcription factor subunit)
Homo sapiens, ChEA3 tissue library, innate immunity

Content: genes co-expressed with the factor in samples of this tissue

Co-expressed genes (300):
NR4A2, KLF4, ZFP36, PER1, TAMALIN, NR4A1, GZF1, BHLHE40, ZNF331, NRARP, FOS, CSRNP1, OXCT2P1, AC104650.1, MCL1, KLF10, CHMP1B, CCNL1, CASQ1, RGS1, MS4A4E, AMPD2, CFAP144P2, ENHO, LTB4R2,
GALR2, FBXW4P1, FOSL2, AIFM3, ATP5MC1P1, CASKP1, HSPE1P26, JOSD1, PHACTR1, MNT, ERMN, PRDX3P1, SIGLEC20P, RELT, MKNK2, CHD1, RP13-228J13.6, RP1-99E18.2, RP11-9M16.3, CLK1, RP13-228J13.8, DUSP1, MSLN, KLF2, TENT4B,
CHMP4BP1, RP11-271K11.1, RGS17P1, SNAI1, PLEKHG2, NDEL1, CASP9, TSPOAP1, CXCR4, SYAP1, RASGRP2, NANOGP4, PRMT2IP, HIC1, RP11-427P5.3, RARA, RBM39, IER2, CH507-42P11.8, JUNB, STK17B, RP13-15M17.1, RPL32P1, MIDN, MYO15B,
HLA-DPA2, TRMT6, RP11-253I19.4, AC092881.1, C17orf107, EEIG2, VIPR1, CNTF, JMJD1C, GPR183, RP1-229K20.5, MYLIP, KLF6, USP32P3, TAS1R1, HMGN1P3, TOB1, RASD2, CHRM4, SIK1, RP11-631M6.3, ARL4C, GNA13, PDE2A, MAML3,
NLRP3, CCNH, RP11-613F22.6, RASSF5, RP11-437B10.1, RPL9P29, BICD1P1, KLF3, AC125232.1, TAGAP, C11orf21, HAPSTR1, SPOPL, DENND1A, ATXN7, TCEA3, ZNF503, OTUD1, DDIT3, SLC4A3, FLT3, CELA2B, MAP4K1, AREG, PIGA,
PRMT9, RP11-95I19.1, TIPARP, CLEC12B, MYADM, GABARAPL1, PLEKHM1P1, RPLP1P13, HACD4, COL6A4P2, RAVER2, FBXO33, SH2B3, RP5-937E21.8, OXSR1, HNRNPA1P49, RP13-228J13.10, OR6C76, CCDC88B, PLCB2, RHOB, AKAP13, USP32P2, EZR, HBEGF,
APAF1, MPP7, ARL4A, TLE3, NBPF10, NDUFB5P2, KLHL15, UTF1, RNF138, ELOCP19, RP11-168J18.6, CIDEB, HOXA5, GARIN4, ID2, TULP2, TLR3, SMG1P2, PLCL2, TOP1MT, DISC1, AC006195.2, DNAH1, RP11-18B3.3, SIRT1,
LRRC70, CTD-3187F8.7, UVRAG, MOAP1, TENT5C, CD1D, ARHGEF6, TNRC18P1, ZNF628, JUND, RBM38, UPK3A, FBXW7, NR4A3, JUN, NFKBIZ, BORCS5, HSPE1P18, ZXDC, GADD45B, OXCT2, MSL2, PHGR1, EIF2AK4, U2AF1,
CAPN3, SPNS3, PAK1, JMJD6, KLF11, TRA2B, NFATC2, GALNT3, EOLA1, MTND3P23, PTGER4, AC018867.1, CD69, HLA-DPB2, COL11A2P1, WDFY2, RASGRP4, TES, LRP5L, PPP4R3A, KRT8P41, MTND4P15, CYSLTR2, AVPR2, SLC12A9,
SLC24A4, C5orf58, CYP2S1, REC8, VENTX, MTND4LP7, RHOXF1, BCLAF1, MAPK8IP3, AKNA, LEKR1, NUP210, SLC10A2, RABGGTB, STX11, ZNF394, CIITA, CCSER1, RBM44, ZNF800, SIRAL2, LDLRAD2, GABBR1, KCNC3, TATDN1P1,
PLB1, MICAL2, RCOR1, RASGEF1A, ARF6, USP3, FAM53C, KBTBD8, COX6CP1, TKTL2, RGS2, ZNF469, KLF3P2, TMC8, NXT1, RPL23AP66, RP11-19P22.10, PDE4D, NBEAL2, RBP5, CCDC6, IFRD1, ATG2A, ARPC4-TTLL3, TRABD,
RGL4, IRF2BP2, PARVG, RNF139, RP11-290L1.4, RRN3P2, CRIP3, RP11-317B17.4, NRROS, RAP1GAP2, MRPL37P1, HECA, YPEL5, OTULIN, ZNF276, RP11-673E1.3, CDS1, SRSF6, CTD-2207O23.3, RP13-104F24.1, SGK1, TYK2, SSPOP, PADI6, SRSF3
